GO term: ligand-gated monoatomic ion channel activity
Species: Danio rerio
Database: Gene Ontology annotations
Description: Enables the transmembrane transfer of an ion by a channel that opens when a specific ligand has been bound by the channel complex or one of its constituent parts.
Identifier: GO:0015276
Parent terms: is a monoatomic ion channel activity; is a ligand-gated channel activity
Child terms with annotated genes: intracellularly ligand-gated monoatomic ion channel activity (25); extracellular ligand-gated monoatomic ion channel activity (81); cyclic nucleotide-activated monoatomic ion channel activity (10); ligand-gated monoatomic cation channel activity (99); ligand-gated monoatomic anion channel activity (25); pH-gated monoatomic ion channel activity (5)
Aspect: molecular function
Evidence codes: IBA biological aspect of ancestor; IDA direct assay; IEA electronic annotation; IPI physical interaction

Genes annotated directly (4):
- glra1 (glycine receptor, alpha 1): enables, IDA PMID:33617876
- grin1a (glutamate ionotropic receptor NMDA type subunit 1a): enables, IPI with RGD:2737 (part of calcium ion transmembrane transport) PMID:32245827; IEA
- grin1b (glutamate ionotropic receptor NMDA type subunit 1b): enables, IEA; IBA
- p2rx4a (purinergic receptor P2X, ligand-gated ion channel, 4a): enables, IDA PMID:27071117

Genes annotated directly: enables, IEA (35):
gabrb3 grik4 asic1c grin3a si:ch211-251b21.1 gabrb1 grin2ab gabrb2a grik6 gria3a asic1a gria2a grik3 gria2b grin2ba si:ch211-264f5.8 gabrb4 grid2 grin3bb grik2 grik1b grin2da grik1a grid1b grin2ca
gria3b grin2aa grin2cb grik5 gria4b grin2bb grid1a grin3ba htr3a grin2db

Further genes annotated to more specific terms (121):
- abcc4 (ATP binding cassette subfamily C member 4 (PEL blood group))
- abcc9 (ATP binding cassette subfamily C member 9)
- ano10a (anoctamin 10a)
- ano2a (anoctamin 2a)
- ano2b (anoctamin 2b)
- ano6 (anoctamin 6)
- asic1b (acid sensing ion channel subunit 1b)
- asic2 (acid sensing ion channel subunit 2)
- asic4a (acid sensing ion channel subunit family member 4a)
- asic4b (acid sensing ion channel subunit family member 4b)
- cftr (CF transmembrane conductance regulator)
- chrna1 (cholinergic receptor nicotinic alpha 1 subunit)
- chrna10a (cholinergic receptor, nicotinic, alpha 10a)
- chrna10b
- chrna11 (cholinergic receptor, nicotinic, alpha 11)
- chrna2b (cholinergic receptor nicotinic alpha 2b subunit)
- chrna3 (cholinergic receptor, nicotinic, alpha 3)
- chrna4a
- chrna8 (cholinergic receptor, nicotinic, alpha 8)
- chrna9a (cholinergic receptor, nicotinic, alpha 9a)
- chrna9b
- chrnb1l (cholinergic receptor, nicotinic, beta 1 (muscle) like)
- chrnb2 (cholinergic receptor, nicotinic, beta 2)
- chrnb4 (cholinergic receptor nicotinic beta 4 subunit)
- chrnb5a (cholinergic receptor, nicotinic, beta 5a)
- chrnb5b (cholinergic receptor, nicotinic, beta 5b)
- chrne (cholinergic receptor, nicotinic, epsilon)
- chrng (cholinergic receptor, nicotinic, gamma)
- cnga1a (cyclic nucleotide gated channel subunit alpha 1a)
- cnga1b (cyclic nucleotide gated channel subunit alpha 1b)
- cnga2b (cyclic nucleotide gated channel subunit alpha 2b)
- cnga3a (cyclic nucleotide gated channel subunit alpha 3a)
- cnga3b
- cnga4 (cyclic nucleotide gated channel subunit alpha 4)
- cngb1a (cyclic nucleotide gated channel subunit beta 1a)
- cngb3.1 (cyclic nucleotide gated channel subunit beta 3, tandem duplicate 1)
- cngb3.2 (cyclic nucleotide gated channel subunit beta 3, tandem duplicate 2)
- cngk (cyclic nucleotide-gated potassium channel)
- gabra1 (gamma-aminobutyric acid type A receptor subunit alpha1)
- gabra2a (gamma-aminobutyric acid type A receptor subunit alpha2a)
- gabra2b (gamma-aminobutyric acid type A receptor subunit alpha2b)
- gabra3 (gamma-aminobutyric acid type A receptor subunit alpha3)
- gabra5 (gamma-aminobutyric acid type A receptor subunit alpha5)
- gabra6a (gamma-aminobutyric acid type A receptor subunit alpha6a)
- gabra6b (gamma-aminobutyric acid type A receptor subunit alpha6b)
- gabrb2b (gamma-aminobutyric acid type A receptor subunit beta2b)
- gabrd (gamma-aminobutyric acid type A receptor subunit delta)
- gabrg1 (gamma-aminobutyric acid type A receptor subunit gamma1)
- gabrg2 (gamma-aminobutyric acid type A receptor subunit gamma2)
- gabrg3 (gamma-aminobutyric acid type A receptor subunit gamma3)
- gabrp (gamma-aminobutyric acid type A receptor subunit pi)
- gabrr1 (gamma-aminobutyric acid type A receptor subunit rho1)
- gabrr2a (gamma-aminobutyric acid type A receptor subunit rho2a)
- gabrr2b (gamma-aminobutyric acid type A receptor subunit rho2b)
- gabrr3b
- gabrz (gamma-aminobutyric acid type A receptor subunit zeta)
- glra3 (glycine receptor, alpha 3)
- glra4a (glycine receptor, alpha 4a)
- glra4b (glycine receptor, alpha 4b)
- glrba (glycine receptor, beta a)
- itpr1a (inositol 1,4,5-trisphosphate receptor, type 1a)
- itpr1b (inositol 1,4,5-trisphosphate receptor, type 1b)
- itpr2 (inositol 1,4,5-trisphosphate receptor, type 2)
- itpr3 (inositol 1,4,5-trisphosphate receptor, type 3)
- kcnj10a (potassium inwardly rectifying channel subfamily J member 10a)
- kcnj10b (potassium inwardly rectifying channel subfamily J member 10b)
- kcnj12a (potassium inwardly rectifying channel subfamily J member 12a)
- kcnj12b (potassium inwardly rectifying channel subfamily J member 12b)
- kcnj14 (potassium inwardly rectifying channel subfamily J member 14)
- kcnj15 (potassium inwardly rectifying channel subfamily J member 15)
- kcnj16a (potassium inwardly rectifying channel subfamily J member 16a)
- kcnj19a (potassium inwardly rectifying channel subfamily J member 19a)
- kcnj19b (potassium inwardly rectifying channel subfamily J member 19b)
- kcnj1a.1 (potassium inwardly rectifying channel subfamily J member 1a, tandem duplicate 1)
- kcnj1a.2 (potassium inwardly rectifying channel subfamily J member 1a, tandem duplicate 2)
- kcnj1a.3 (potassium inwardly rectifying channel subfamily J member 1a, tandem duplicate 3)
- kcnj1a.4 (potassium inwardly rectifying channel subfamily J member 1a, tandem duplicate 4)
- kcnj1a.6 (potassium inwardly rectifying channel subfamily J member 1a, tandem duplicate 6)
- kcnj20 (potassium inwardly rectifying channel subfamily J member 20)
- kcnj2b (potassium inwardly rectifying channel subfamily J member 2b)
- kcnj3a (potassium inwardly rectifying channel subfamily J member 3a)
- kcnj3b (potassium inwardly rectifying channel subfamily J member 3b)
- kcnj4 (potassium inwardly rectifying channel subfamily J member 4)
- kcnj5 (potassium inwardly rectifying channel subfamily J member 5)
- kcnj6 (potassium inwardly rectifying channel subfamily J member 6)
- kcnj9 (potassium inwardly rectifying channel subfamily J member 9)
- kcnma1a (potassium calcium-activated channel subfamily M alpha 1a)
- kcnmb3 (potassium calcium-activated channel subfamily M regulatory beta subunit 3)
- kcnn1a (potassium calcium-activated channel subfamily N member 1a)
- kcnn1b (potassium calcium-activated channel subfamily N member 1b)
- kcnn2 (potassium calcium-activated channel subfamily N member 2)
- kcnn3 (potassium calcium-activated channel subfamily N member 3)
- kcnn4 (potassium intermediate/small conductance calcium-activated channel, subfamily N, member 4)
- mcoln1a (mucolipin TRP cation channel 1a)
- mcoln3a (mucolipin TRP cation channel 3a)
- mcoln3b (mucolipin TRP cation channel 3b)
- p2rx3a (purinergic receptor P2X, ligand-gated ion channel, 3a)
- p2rx3b (purinergic receptor P2X, ligand-gated ion channel, 3b)
- p2rx5 (purinergic receptor P2X, ligand-gated ion channel, 5)
- p2rx8 (purinergic receptor P2X, ligand-gated ion channel, 8)
- pacc1 (proton activated chloride channel 1)
- pkd2l1 (polycystic kidney disease 2-like 1)
- pycr1a (pyrroline-5-carboxylate reductase 1a)
- ryr1a (ryanodine receptor 1a (skeletal))
- ryr1b (ryanodine receptor 1b (skeletal))
- ryr2a (ryanodine receptor 2a (cardiac))
- ryr2b (ryanodine receptor 2b (cardiac))
- ryr3 (ryanodine receptor 3)
- s100p (S100 calcium binding protein P)
- tmem63ba (transmembrane protein 63Ba)
- tmem63bb (transmembrane protein 63Bb)
- tmem63c (transmembrane protein 63C)
- tpcn1 (two pore segment channel 1)
- trpm2 (transient receptor potential cation channel, subfamily M, member 2)
- trpm4a (transient receptor potential cation channel, subfamily M, member 4a)
- trpm4b.1 (transient receptor potential cation channel, subfamily M, member 4b, tandem duplicate 1)
- trpm5 (transient receptor potential cation channel, subfamily M, member 5)
- ttyh1 (tweety family member 1)
- ttyh2l (tweety homolog 2, like)
- ttyh3a (tweety family member 3a)
- ttyh3b (tweety family member 3b)
